microRNA set: FES
Species: Homo sapiens
Database: miEAA, miRTarBase mature

microRNAs (2):
- hsa-miR-26b-5p
- hsa-miR-125b-5p
